Organism: Homo sapiens
Source: Enrichr library Rummagene transcription factors
Set type: gene sets mined from supplementary tables of open-access papers
Resource: https://rummagene.com/

Genes (58):
CCN6, CDA, SOX2, SOX21, SPOP, SPRY4, SRC, SRY, STAG2, STAT3, STK11, STMN1, STT3A, SUFU, TAP1, TAP2, TEK, TEKT4, TERT, TET2, TGFBR2, THADA, TMEM127, TMPRSS2, TNFAIP3,
TNFRSF11A, TNFRSF14, TNFRSF19, TNFSF11, TOP1, TOP2A, TP53, TP63, TPMT, TSC1, TSC2, TSHR, TTF1, TUBB3, TUBB4A, TUBB4B, TUBB6, TYMS, U2AF1, UGT1A1, VAMP2, VEGFA, VHL, WAS, WRN,
WT1, XPA, XPC, XRCC1, YAP1, ZNF2, ZNF217, ZNF703

Gene set: PMC9708584-41379 2022 1127 MOESM1 ESM.docx-0-SOX14 SOX14
Study: PMC9708584
